Organism: Mus musculus
Source: RegNetwork

Targets (58):
- Ep300 (E1A binding protein p300)
- Ppargc1a (peroxisome proliferative activated receptor, gamma, coactivator 1 alpha)
- Sqle (squalene epoxidase)
- Smarcd3 (SWI/SNF related BAF chromatin remodeling complex subunit D3)
- Ncoa6 (nuclear receptor coactivator 6)
- Nr0b2 (nuclear receptor subfamily 0, group B, member 2)
- Acacb (acetyl-Coenzyme A carboxylase beta)
- Hk3 (hexokinase 3)
- Hnf4a (hepatic nuclear factor 4, alpha)
- Sec24a (SEC24 homolog A, COPII coat complex component)
- Gck (glucokinase)
- Sec23a (SEC23 homolog A, COPII coat complex component)
- Nfyc (nuclear transcription factor-Y gamma)
- Pcbd1 (pterin 4 alpha carbinolamine dehydratase/dimerization cofactor of hepatocyte nuclear factor 1 alpha (TCF1) 1)
- Hps3 (HPS3, biogenesis of lysosomal organelles complex 2 subunit 1)
- Elovl6 (ELOVL fatty acid elongase 6)
- Srebf2 (sterol regulatory element binding factor 2)
- Sec24c (SEC24 homolog C, COPII coat complex component)
- Sec24d (SEC24 homolog D, COPII coat complex component)
- Prkcz (protein kinase C, zeta)
- Sc5d (sterol-C5-desaturase)
- Hk2 (hexokinase 2)
- Med1 (mediator complex subunit 1)
- Fasn (fatty acid synthase)
- Ncoa3 (nuclear receptor coactivator 3)
- Rela (Rela proto-oncogene, NFKB subunit)
- Kpnb1 (karyopherin subunit beta 1)
- Lep (leptin)
- Rxra (retinoid X receptor alpha)
- Mbtps1 (membrane-bound transcription factor peptidase, site 1)
- Pmvk (phosphomevalonate kinase)
- Scap (SREBF chaperone)
- Hmgcr (3-hydroxy-3-methylglutaryl-Coenzyme A reductase)
- Ppargc1b (peroxisome proliferative activated receptor, gamma, coactivator 1 beta)
- Pklr (pyruvate kinase liver and red blood cell)
- Sp1 (trans-acting transcription factor 1)
- Tm7sf2 (transmembrane 7 superfamily member 2)
- Tbl1xr1 (Tbl1x/y related 1)
- Sirt1 (sirtuin 1)
- Ptpn1 (protein tyrosine phosphatase, non-receptor type 1)
- Fdft1 (farnesyl diphosphate farnesyl transferase 1)
- Zbtb7c (zinc finger and BTB domain containing 7C)
- Ewsr1 (Ewing sarcoma breakpoint region 1)
- Insig1 (insulin induced gene 1)
- Tgs1 (trimethylguanosine synthase 1)
- Acaca (acetyl-Coenzyme A carboxylase alpha)
- Sec24b (SEC24 homolog B, COPII coat complex component)
- Lmna (lamin A)
- Gcg (glucagon)
- Hkdc1 (hexokinase domain containing 1)
- Prkci (protein kinase C, iota)
- Hk1 (hexokinase 1)
- Nfya (nuclear transcription factor-Y alpha)
- Insig2 (insulin induced gene 2)
- Fdps (farnesyl diphosphate synthetase)
- Scd1 (stearoyl-Coenzyme A desaturase 1)
- Mvd (mevalonate (diphospho) decarboxylase)
- Cyp51 (cytochrome P450, family 51)

Regulator: Srebf1 (sterol regulatory element binding transcription factor 1)
